TSR1 (Saccharomyces cerevisiae): relations recorded in curated interaction databases

TSR1 interacts with BMS1 (IntAct/BioGRID) [PMID 16429126, 21724601]; DEF1 (IntAct/BioGRID) [PMID 12628929]; EMG1 (IntAct) [PMID 16429126]; ESF1 (IntAct) [PMID 16429126]; GAR1 (IntAct/BioGRID) [PMID 16554755]; GBP2 (IntAct) [PMID 16429126]; HRP1 (IntAct/BioGRID) [PMID 11805826, 16429126]; IMP3 (IntAct) [PMID 16429126]; IMP4 (IntAct) [PMID 16429126]; KRI1 (IntAct/BioGRID) [PMID 16429126, 16554755]; KRR1 (IntAct) [PMID 16429126]; LTV1 (IntAct/BioGRID) [PMID 11805826, 16429126, 22770215, 25474739, 29155690]; NOB1 (IntAct/BioGRID) [PMID 11805826, 11805837, 12628929, 16429126, 25294836, 25474739]; NOC4 (IntAct) [PMID 16429126]; NOP14 (IntAct/BioGRID) [PMID 16429126]; NOP53 (IntAct/BioGRID) [PMID 16554755]; NOP56 (IntAct) [PMID 16429126]; NOP58 (IntAct) [PMID 16429126]; NOP9 (BioGRID) [PMID 17956976]; PAB1 (IntAct) [PMID 11805837, 16429126]; PNO1 (IntAct/BioGRID) [PMID 11805826, 12628929, 16429126, 25294836]; PWP2 (IntAct) [PMID 16429126]; RCL1 (IntAct) [PMID 16429126]; RPL27A (IntAct) [PMID 16429126]; RPL30 (IntAct) [PMID 16429126].
TSR1 interacts with RPL36A (IntAct) [PMID 16429126]; RPS13 (IntAct/BioGRID) [PMID 16429126]; RPS17A (IntAct/BioGRID) [PMID 16429126]; RPS17B (IntAct/BioGRID) [PMID 16429126]; RPS20 (IntAct) [PMID 16429126]; RPS3 (IntAct) [PMID 16429126]; RPS5 (IntAct/BioGRID) [PMID 16429126]; RRP12 (IntAct/BioGRID) [PMID 11805826, 12628929, 16429126, 21482668, 25474739]; RRP9 (IntAct) [PMID 16429126]; SSA1 (IntAct/BioGRID) [PMID 19536198, 26217697]; TIF1 (IntAct) [PMID 16429126]; TSR2 (IntAct/BioGRID) [PMID 16554755]; UTP15 (IntAct/BioGRID) [PMID 16429126, 16554755]; UTP18 (IntAct) [PMID 16429126]; UTP20 (IntAct) [PMID 16429126]; UTP4 (IntAct) [PMID 16429126]; UTP6 (IntAct) [PMID 16429126].